dopamine metabolic process
Sus scrofa, Gene Ontology annotations

The chemical reactions and pathways involving dopamine, a catecholamine neurotransmitter and a metabolic precursor of noradrenaline and adrenaline.

Identifier: GO:0042417
Synonyms: dopamine metabolism
Parent terms: is a catecholamine metabolic process
Child terms with annotated genes: dopamine biosynthetic process (5); dopamine catabolic process (1)
Aspect: biological process
Evidence codes: IBA biological aspect of ancestor; IEA electronic annotation

Genes annotated directly (3):
- COMT (catechol-O-methyltransferase): involved in, IBA; IEA
- SLC1A1 (solute carrier family 1 member 1): involved in, IEA
- TOMT (transmembrane O-methyltransferase): involved in, IBA

Further genes annotated to more specific terms (6):
DAO, DBH, DDC, GCH1, TGFB2, TH
